GO term: dendritic spine maintenance
Species: Canis lupus familiaris
Database: Gene Ontology annotations
Description: The organization process that preserves a dendritic spine in a stable functional or structural state. A dendritic spine is a specialized protrusion from a neuronal dendrite and is involved in synaptic transmission.
Identifier: GO:0097062
Parent terms: is a cellular component maintenance; is a dendritic spine organization
Aspect: biological process
Evidence codes: IBA biological aspect of ancestor; IEA electronic annotation

Genes annotated directly (1):
- PICK1 (protein interacting with PRKCA 1): involved in, IBA; IEA
